Organism: Homo sapiens
Source: DoRothEA, low-confidence levels D and E
Confidence scale: A (highest, curated) to E (lowest, predicted from motifs or co-expression)

Confidence E, positive mode of regulation (584):
AAR2, ABCF1, ABT1, ACAD9, ACOT2, ACR, ACVR1B, ADGRL1, AFG3L2, AHDC1, AIMP2, AKAP8, AKT1S1, ALG1, ALKBH2, AMBRA1, ANKRD11, ANKRD37, AP3D1, AP5S1, APC2, APEH, APEX1, APH1A, APOM,
ARF3, ARFGAP2, ARHGAP1, ARHGAP35, ASB13, ASB8, ATG16L2, ATG2A, ATMIN, ATP5F1A, ATP5PB, ATP6V0A2, ATP6V0D1, ATP6V1D, ATRN, ATXN1L, B3GALT6, B4GALT3, BAIAP3, BAP1, BBS9, BCL2L2, BECN1, BEND3, BET1L,
BORCS5, BRPF1, C12orf43, C17orf75, C2orf76, C6orf47, C6orf89, C8orf33, C9orf40, CACYBP, CARD16, CBX6, CCAR2, CCDC51, CCDC7, CCDC71, CCDC90B, CCNJ, CCNY, CCT6B, CD2BP2, CDC123, CDC42BPB, CDC42EP4, CENPB,
CENPL, CES2, CFAP263, CFDP1, CGAS, CHAF1B, CHCHD7, CHD4, CHD8, CHMP6, CHORDC1, CHPF2, CHRM4, CIAPIN1, CLDND1, CLEC2B, CLP1, CLUH, CNOT11, CNOT12, CNP, COA7, COMMD10, COMMD6, COX17,
CPSF3, CPSF4, CPT2, CRELD1, CS, CSTF1, CSTF2T, CTDP1, CTNNBIP1, CTXND1, CUEDC1, DAB2IP, DAG1, DAZAP2, DDA1, DDB1, DDX19B, DDX24, DDX28, DDX42, DDX54, DGCR2, DGCR8, DHDDS, DHRS7B,
DHX30, DHX33, DHX37, DHX38, DHX57, DHX8, DLD, DLST, DMAC2L, DNAJA1, DNAJB1, DNAJB12, DNAJB4, DNAJB6, DNAJC11, DNAJC14, DNAJC30, DNAJC5, DNASE1L1, DNTTIP1, DOK7, DOLK, DUT, DYNLL1, EFTUD2,
EHD4, EID2, EIF4A2, EIF4G1, EIF4H, EIF6, ELAC2, ELK1, ELP6, EPHB4, EPRS1, ERH, ERVK3-1, FADD, FAF2, FAM168B, FAM32A, FBXL18, FBXO21, FBXW2, FEN1, FGF17, FGFBP3, FKBP4, FPGS,
FUBP3, FURIN, G6PC3, GCC1, GDAP2, GDPD3, GKAP1, GLB1, GNA11, GON4L, GORASP1, GORASP2, GPN2, GPR107, GRB2, GRIN2C, GSPT2, GTF3C2, GTF3C4, GUCD1, H1-2, H2AC6, H2BC11, H2BC18, H2BC21,
H2BC26, H2BC5, H3C10, H6PD, HACL1, HACL2, HCCS, HDHD5, HMGB3, HMGXB3, HMOX2, HNRNPA0, HNRNPH3, HNRNPUL1, HNRNPUL2, HP1BP3, HPS6, HSP90AA1, HSP90AB1, HSPA14, HSPA1A, HSPA1B, HSPE1, IAH1, IDH3B,
IDH3G, IFRD1, IFTAP, IKBKG, IL13, ILF3, IMMT, INTS14, INTS5, IP6K1, IPO9, IRAK1, JMJD4, JMJD8, KATNBL1, KBTBD4, KCTD2, KDM3B, KEAP1, KIAA0232, KIF13B, KIFBP, KLF13, KLHL11, KLRG1,
KMT2B, KMT2D, KTI12, LANCL2, LCMT2, LEPROT, LGALS2, LPCAT3, LRPPRC, LRRC47, LSMEM1, LY6G5B, MAD2L1BP, MASP2, MCRS1, MED27, MED29, MED9, MFN2, MGRN1, MIEF1, MIEF2, MIPEP, MOCS3, MON1B,
MORC3, MPV17L2, MRM2, MRM3, MRPL15, MRPL2, MRPL4, MRPS11, MRPS12, MRPS16, MRPS17, MRPS23, MRPS28, MRPS6, MRPS7, MRTO4, MSRB1, MT-ND1, MT-ND5, MTHFR, MTOR, MTX1, MUL1, MYBBP1A, MYD88,
N4BP1, NAA60, NCBP2AS2, NDST1, NDUFA9, NDUFS3, NEURL2, NF2, NFIC, NFX1, NHSL3, NIBAN2, NIP7, NIT2, NME9, NOL9, NONO, NOP9, NPC1L1, NPLOC4, NR4A2, NRG4, NUDT22, NUP214, OCRL,
OMA1, OPA3, OPN1SW, OXA1L, OXLD1, OXSM, P4HA1, PARL, PCGF6, PCNX3, PCSK7, PCYT1A, PDAP1, PDE12, PDHB, PES1, PEX11B, PFAS, PGAP3, PHB2, PHETA2, PHLDB1, PIERCE1, PIGF, PIGS,
PIGW, PITPNA, PLA2G15, PLA2G4B, PLAGL2, PLCD3, PLEKHD1, PMPCA, PNRC2, POFUT1, POLDIP2, POLE3, POLR1A, POLR2A, POLR2B, POLR3A, POLR3H, POP1, PPIF, PPM1G, PPP1R8, PPP2R1A, PRCC, PRDM11, PRKAG1,
PRPF8, PRPSAP1, PSEN2, PSKH1, PSMC1, PSMC2, PSMD2, PSMD3, PSMD7, PSMG1, PTGES2, PTGES3, PTS, PYGB, PYM1, QRICH1, RAB5C, RAD52, RAD54L2, RAMAC, RBM15B, RBM3, REXO1, RIPK1, RNASEH1,
RNF121, RNF216, RNF25, RNF26, RNF31, RNF40, RPS6KL1, RPTOR, RPUSD1, RPUSD2, RRP36, RRS1, RSPH4A, RTCB, RTF1, RTL10, RTL6, SCAP, SCO1, SCYL1, SDC4, SEC16A, SEC23IP, SELENON, SETD1A,
SETD1B, SF3A3, SF3B4, SGPP2, SH3BP4, SIN3A, SKAP2, SKOR1, SLC23A3, SLC25A3, SLC25A44, SLC31A1, SLC35A2, SLC35A4, SLC35B2, SLC35E1, SLC38A7, SLC39A1, SLC39A7, SLC51A, SLC5A3, SLC9A8, SMARCA4, SMCO4, SMIM12,
SMPD1, SNIP1, SPRYD4, SPSB2, SRPRA, SRR, SRSF3, SSBP1, STARD7, STEEP1, STOML2, STYXL1, SUMO3, SUOX, SUPT16H, SUPT6H, SUPV3L1, SUV39H1, SZRD1, TADA2B, TBC1D16, TBC1D19, TBCK, TBL3, TCEAL3,
TCF25, TFIP11, TGFBRAP1, THAP2, TIGD5, TIMM17A, TIMM22, TIMM23, TIMM23B, TINF2, TMEM115, TMEM121B, TMEM127, TMEM129, TMEM186, TMEM222, TMEM86A, TNPO2, TOM1L2, TOMM40L, TPT1, TRAF7, TRIM26, TRIM69, TRIOBP,
TRMO, TRMT10C, TRMT6, TRUB2, TSPYL5, TSSK4, TWNK, TXN2, UBC, UBE2B, UBIAD1, UBN1, UBOX5, UCK2, UMPS, UQCC4, URM1, UROD, USP19, USP22, USP5, UTP15, UTP3, VIP, VPS11,
VPS18, VPS39, VPS4A, WBP11, WBP1L, WDR46, WDR55, WDR74, WDR77, WDR81, WIZ, XKR6, XXYLT1, YKT6, YTHDF1, YTHDF2, ZBED1, ZBED3, ZBTB24, ZBTB39, ZBTB42, ZBTB47, ZC3H4, ZC3H7B, ZDHHC24,
ZDHHC5, ZKSCAN2, ZMIZ1, ZNF142, ZNF155, ZNF256, ZNF275, ZNF287, ZNF3, ZNF317, ZNF324, ZNF324B, ZNF404, ZNF408, ZNF446, ZNF48, ZNF512B, ZNF513, ZNF554, ZNF584, ZNF587B, ZNF630, ZNF687, ZNF689, ZNF692,
ZNF740, ZNF747, ZNF778, ZNF781, ZNFX1, ZNHIT2, ZSCAN25, ZSWIM1, ZZEF1

Transcription factor: ZNF629 (zinc finger protein 629)
